Anterior cingulate area, dorsal part, layer 6b
Mus musculus, Enrichr library Allen Brain Atlas

Set type: genes expressed above or below the brain average in a brain structure
Resource: http://www.brain-map.org/

Up-regulated or higher (301):
Ssbp3, Slc25a22, Tm4sf5, Imp4, Rnf24, Srr, Psmb6, Nfix, Dkk3, Tmem63c, Pgpep1l, Leng9, Ndst1, Cfap251, Dennd5b, Krt80, Spock1, Gng12, Jam3, Rnpep, Kctd17, Zdhhc9, Ucma, Septin7, Tmem64,
Prickle1, Or56a4, Igsf21, Rph3a, Cdk13, Ccdc12, Mefv, Scg3, Dyrk2, Scrn1, C4ORF46, Fam13c, Ambn, Ybx2, S1pr3, Ppp2r2c, Arhgap44, Nfatc1, Syt12, Chrna5, Ypel1, Hivep1, Crisp1, Uxt, Htatip2,
C1ORF162, Msl3, Jup, Flrt1, Hip1r, Wdr1, Ptp4a3, Clcf1, Mtr, Mettl9, Agpat4, Ywhae, Opcml, Treml2, Fbln2, Tanc2, Fmn2, Ntaq1, Camk2g, Abcd1, Atp2a2, Usp7, Rab11fip4, Satb1, Tspan14,
Sgms1, St6gal2, Oc90, Cdh11, Art3, Rab26, Adam10, Pfkm, Gpr176, Polr1c, Psd3, Bmp3, Dnaaf10, Cpe, Msx2, Mdga2, Doc2a, Fxyd5, Tbr1, Cemip2, Sema5a, Snw1, Sulf2, Nxph3, Cnrip1,
Palm3, Kremen1, Ndufb9, Prnp, Wipf2, Krt31, Hk1, Slc35f1, TAS2R10, Slc35b1, Far1, Unc13a, Lss, Ptp4a1, Dip2b, Chst3, Slc15a4, Cebpd, Zer1, Tbc1d25, Pnpla5, Ndufc2, Kcnh7, Gtf3c1, Nptx2,
Olfm1, Rnf114, Rgs11, Tnfrsf21, P4ha1, Smap1, Aldh1b1, Cdk18, Arhgap25, Asap2, Eps15, Cyb5rl, Sim1, Inppl1, Sigirr, Ccn2, Hgs, Tbc1d24, Slc30a5, Tsga10ip, Gtf3c6, Ppid, Otoa, Plk3, Myl4,
Lsp1, C17ORF70, Slc8a1, Sla, Clk3, Ppp6r1, Wnt10a, Prkag2, Rell1, Vps13a, Alg6, Kctd20, Apba2, Grm3, Dyrk1a, Col12a1, Epn2, Sgtb, C14ORF80, Reg4, Khdrbs3, Ogfrl1, Ephb6, Magi2, Slc6a13,
Syce2, Pcdhb2, Lrfn2, Fxyd7, N4bp3, Svop, Herc4, Gpr82, Hspa4, Cdon, Cnih2, Arnt, Krt16, Actr6, Hnmt, Ggps1, Grm8, Adgrf1, Srebf2, Ezh1, Slc1a2, Gata2, Mmp16, Rptor, KIAA1217,
Tlr2, Rprm, Chrna2, Zfp287, Psmd1, Dennd4b, Zfyve21, Taf15, Dtwd2, Sox8, Ooep, Fancd2, Ubxn6, Afg1l, Mphosph10, Cic, Tmem151a, Lrp1b, Hs3st2, Psip1, Cdipt, Rogdi, Il17ra, Eea1, Psmd2,
Slc49a4, Tle4, Mapk11, Rab22a, Pik3r1, Satb2, Smurf1, Erbin, Csnk2a1, Ppp2r1a, Rbm17, Galnt14, Isg20l2, Reep1, Pigh, Lrp11, Sdk2, Tmem50a, Zfp365, Fam163b, Mbip, Pde7a, Grik3, Fam131b, Ccl5,
Ints7, Rasal1, Mmp17, Dnttip1, Sub1, Spon1, Trak2, Cyp17a1, Adnp, Myo5a, Clspn, Uap1, Nptx1, Pcdha12, Ptgs1, Ahr, Frmpd4, Stim2, Pa2g4, Or10j5, Psmc2, Kcnip3, Serinc2, Septin3, Zfpm2,
Nhp2, Syn1, Cwh43, Pip4k2c, Ube2e2, Ap2s1, Chsy3, Rnase12, Atp6ap2, C9ORF16, Rai14, Wwox, B3galt2, Ppfia3, C8ORF34, Bub1b, Col6a1, Pdpk1, Pak5, Dusp7, Slc4a10, KIAA1462, Sgcz, Cdh18, Creg2,
Exoc7

Down-regulated or lower (300):
Hoxd8, Unc13d, Ets1, Dynlt2b, Cd274, Wfikkn1, Hsd17b2, Pard3, Tmem95, Ikzf1, Ehd4, Commd5, C19ORF38, Prss42, Cachd1, Ears2, Kirrel2, Lama1, Adam28, Galnt1, Ddx59, Gpr171, Itih2, Lrrc49, Gal,
Tmprss11d, Lim2, Dpy19l4, Hpx, Kcnj16, C8ORF4, Alx1, Abhd3, Gldn, C5ar1, Rbm47, Sytl3, Tg, Septin6, Orc3, Lctl, Il7r, Arl11, Tmem207, Pigt, Tas2r142-ps5, Mpp4, Tshz2, Med31, Clec4n,
Lcn9, Tfpi, Gpr141, Nfkbie, TAS2R1, Btd, Engase, Cyth2, Rab27a, Srgap1, Rab43, Fktn, Ccl25, Ccdc54, Tmprss6, Znhit6, Bmp6, Mettl22, Hrh4, Gckr, C12ORF71, C1ql2, Tmco4, Cd53, Creb3l3,
C10ORF62, Ccrl2, Matn3, Or51f2, ZNF175, Cndp1, Cela1, Esyt3, Gabrg1, Ppox, Angpt1, Cripto, Txlna, Catsperb, Vars2, Ankrd16, Ubxn11, Fignl1, Card9, Gbp2, Naga, Dmc1, Ints3, Accs, Dse,
C17ORF89, Atpaf2, Pnpo, Sdcbp2, Rxrb, Cd8b1, ZNF420, Trabd, Rec8, Pias3, Sft2d2, Sdc4, Fbln1, Gfi1b, Tmem45b, Efemp2, Scnn1a, Slc26a2, Cby3, Tmem185b, S100a3, Isl1, Prrg4, Meox1, Ankrd35,
Proc, Krt40, Wfdc8, Cgn, Il2rb, Edaradd, Pard6g, Haus8, Itih5, Abcb4, Rnf115, Hmgcs2, Ciao1, Stat3, Atp13a4, Yars1, Slc17a6, Kptn, Plaat3, Angpt2, Dgkk, Zfhx4, Vat1l, Crybg3, Ccdc137,
ADH1C, Prpf4, LOC101929327, Cd83, Agfg2, Cdhr2, Gjd3, Dcdc5, Treml1, Glra3, Plekhf2, Cbr1, Spmap2l, Nutf2, Gstm4, Arhgap17, Ubxn2a, Shmt2, Egfl6, Apeh, Aldh9a1, Or4m1, Pla2g7, Clic6, Patz1,
Pou4f3, Pcdha2, Cdc73, Acap1, Tns2, Oaz2, Copb2, Btla, Fshb, Ssbp1, Manba, Cdh22, Slc8a3, Mmel1, Csnk1g3, Cpb1, Asf1b, Prss37, Tmem128, Sfrp2, Mrpl32, Mepe, Gdf9, Gpr108, Tbrg4,
Il1r1, Hlcs, Slc45a2, Tacr3, Tex22, Rpa2, C16ORF92, Sox13, Slc38a4, Fbxo17, Aktip, Pdk4, Slc26a6, C14ORF37, As3mt, Lamb2, Abhd5, OR4C45, Golt1a, Zfand2b, Rcl1, Cdc45, Pcbd1, Oas2, Rpusd4,
Erich6b, Commd8, Txnrd2, Lrrc1, Cbln4, Smc1b, Poc1b, Atp8b3, Ido1, Aanat, Mrpl35, Prelp, Slc6a14, Spon2, Tmem219, Nlrp5, Sinhcaf, Zfp521, Ly6g6d, Patl2, G6pc2, Ddx31, Slc10a6, Sparc, Krt28,
Aebp1, Zfp551, CHST6, Serping1, L2hgdh, Plpp4, Ube2f, Nmur2, Tarm1, Nup43, Srpra, Slc34a2, Mpped2, Cdh17, LOC100652824, Usp51, Adcy4, UGT1A3, Chpt1, Pfkfb1, Dbp, Rcan3, Asf1a, Abcg8, Dera,
Slc41a3, Pappa2, Kctd19, Sync, Ttll3, Smtnl2, Gyg1, Isoc1, Nme4, Serpind1, Alkbh3, Slc27a2, Peli2, Ephx1, Agpat2, Zbbx, Hapln2, Fgd5, C4ORF50, C3, Ebf3, Heatr5a, Dll1, Zc3h12c, Ercc6l
